Disease: acheiropody
Species: Caenorhabditis elegans
Database: Alliance of Genome Resources disease annotations
Description: An osteochondrodysplasia characterized by a lack of formation of the distal extremities has material basis in mutation in the LMBR1 gene.
Identifier: DOID:0050603
Synonyms: acheiropodia; ACHP; Brazilian type acheiropody; Horn-Kolb syndrome
Parent terms: is a autosomal recessive disease; is a osteochondrodysplasia; is a Congenital Foot Deformities; is a Congenital Hand Deformities
Evidence codes: IEA electronic annotation

Associated genes (1):
- lmbr-1 (LIMR family protein R05D3.2): implicated via orthology, IEA based on LMBR1 (Hsa), Lmbr1 (Mmu)
